# GO0009437 carnitine metabolic process

Organism: Mus musculus
Source: miEAA, miRWalk GO mature

microRNAs (1):
- mmu-miR-149-5p
